Organism: Candida dubliniensis CD36
Source: Gene Ontology annotations
Aspect: biological process
Evidence codes: IEA electronic annotation

Genes annotated directly: acts upstream of or within, IEA (32):
CD36_24600 CDC54 CD36_32490 RNR3 CD36_03060 RFC2 CD36_00950 PSF1 RIM1 RFC1 CDC46 RFC5 RFC4 ORC3 DPB2 SGS1 MCM2 ORC4 CD36_61650 HYS2 RNR1 CD36_06980 CDC47 MCM3 CD36_28490
RFC3 CD36_06800 POL32 POL2 MCM6 PSF2 CD36_09110

Further genes annotated to more specific terms (34):
CAS1, CD36_05460, CD36_06220, CD36_16120, CD36_19720, CD36_40520, CD36_54950, CD36_60470, CD36_80760, CD36_84700, CD36_84980, CDC45, CDC6, CDC7, CSM3, CTF18, DNA2, MMS22, MPH1, ORC1, PIF1, POL1, POL3, POL30, PRI2,
PSF3, RAD18, RAD32, RAD51, REV3, RFA1, RNH35, RPN10, SMT3

GO term: DNA replication
The cellular metabolic process in which a cell duplicates one or more molecules of DNA. DNA replication begins when specific sequences, known as origins of replication, are recognized and bound by the origin recognition complex, and ends when the original DNA molecule has been completely duplicated and the copies topologically separated. The unit of replication usually corresponds to the genome of the cell, an organelle, or a virus. The template for replication can either be an existing DNA molecule or RNA.
Identifier: GO:0006260
Parent terms: is a DNA metabolic process
Child terms with annotated genes: DNA-templated DNA replication (50); DNA damage tolerance (7); DNA replication, removal of RNA primer (1); DNA synthesis involved in DNA replication (3)
